Organism: Homo sapiens
Source: miEAA, miRTarBase mature

microRNAs (1):
hsa-miR-378a-3p

microRNA set: ASB16-AS1
